# PDEshL

Organism: Caenorhabditis elegans
Source: Alliance of Genome Resources curated wild-type expression

Sheath of PDE

Genes expressed here (2):
- ptr-10 (SSD domain-containing protein): (Nematoda Life Stage, in situ reporter) PMID:18508862
- ztf-6 (Zinc finger protein ztf-6): (L2 larva Ce, in situ reporter) PMID:29301976; (L1 larva Ce, in situ reporter) PMID:29301976

Identifier: WBbt:0004371
Parent terms: is a posterior lateral left ganglion; is a PDE sheath cell; part of postdeirid sensillum left
